GO term: high voltage-gated calcium channel activity
Species: Canis lupus familiaris
Database: Gene Ontology annotations
Description: Enables the transmembrane transfer of a calcium ion by a high voltage-gated channel. A high voltage-gated channel is a channel whose open state is dependent on high voltage across the membrane in which it is embedded.
Identifier: GO:0008331
Synonyms: high voltage gated calcium channel activity; high voltage-dependent calcium channel activity
Parent terms: is a voltage-gated calcium channel activity
Aspect: molecular function
Evidence codes: IBA biological aspect of ancestor; IEA electronic annotation

Genes annotated directly (5):
- CACNA1E (calcium voltage-gated channel subunit alpha1 E): enables, IBA; IEA
- CACNA1A (calcium voltage-gated channel subunit alpha1 A): enables, IBA; IEA
- CACNB2 (calcium voltage-gated channel auxiliary subunit beta 2): contributes to, IEA | enables, IBA
- CACNA1F (calcium voltage-gated channel subunit alpha1 F): enables, IBA; IEA
- CACNA1D (calcium voltage-gated channel subunit alpha1 D): contributes to, IEA | enables, IBA; IEA

Genes annotated directly: enables, IEA (6):
- CACNA1C (calcium voltage-gated channel subunit alpha1 C)
- CACNA1S (calcium voltage-gated channel subunit alpha1 S)
- CACNA1G (calcium voltage-gated channel subunit alpha1 G)
- CACNA1B (calcium voltage-gated channel subunit alpha1 B)
- CACNA1H (calcium voltage-gated channel subunit alpha1 H)
- CACNA1I (calcium voltage-gated channel subunit alpha1 I)
